gastric motility
Mus musculus, Gene Ontology annotations

The spontaneous peristaltic movements of the stomach that aid in digestion, moving food through the stomach and out through the pyloric sphincter into the duodenum.

Identifier: GO:0035482
Parent terms: is a digestive system process
Child terms with annotated genes: gastric emptying (3)
Aspect: biological process
Evidence codes: ISO sequence orthology

Genes annotated directly (1):
- Crhr2 (corticotropin releasing hormone receptor 2): involved in, ISO

Further genes annotated to more specific terms (3):
Gpr39, Nppc, Npr2
